# adult myoinhibitory peptide neuron

Organism: Drosophila melanogaster
Source: Alliance of Genome Resources curated wild-type expression

Any adult neuron (FBbt:00047095) that expresses Mip (FBgn0036713).

Genes expressed here (1):
- Mip (Myoinhibiting peptide precursor): (adult stage, in situ reporter) PMID:33116314

Identifier: FBbt:00047527
Synonyms: adult Mip neuron; adult Myoinhibiting peptide precursor neuron
Parent terms: is a myoinhibitory peptide neuron; is a adult peptidergic neuron
Child terms with annotated genes: adult abdominal ventral anterior lateral (female) dsx/Mip neuron (1); adult abdominal ventral anterior medial (female) Mip neuron (1); adult abdominal small ventral posterior medial Mip neuron (1); adult abdominal large ventral posterior medial Mip neuron (1); adult abdominal small medial posterior medial Mip neuron (1)
